# stalled ribosome sensor activity

Organism: Aspergillus nidulans FGSC A4
Source: Gene Ontology annotations
Aspect: molecular function
Evidence codes: IBA biological aspect of ancestor

A molecule that recognizes stalled ribosomes and initiates a signaling response.

Genes annotated directly (1):
- ANIA_04530 (putative translation factor pelota): enables, IBA

Identifier: GO:0170011
Parent terms: is a molecular sensor activity
